Organism: Homo sapiens
Source: Enrichr library ARCHS4 Kinases Coexp
Set type: genes whose expression correlates most with the named gene across public RNA-seq samples
Resource: http://amp.pharm.mssm.edu/archs4

Genes (299):
H3C1, XIRP2, HECTD1, TDRD3, ULK4, STYXL2, BTBD1, TLR4, LRGUK, ADAMTS17, BCO2, AKAP13, STON1-GTF2A1L, SPATA17, ADD3, TNFRSF11B, KIAA0825, LRRC9, MYL1, PPIL6, IFT46, MGA, RNF169, RELL1, SPG11,
MYO18B, RASSF9, DYNLRB2, ARMC2, DNAH1, SPATS1, KLHL31, CFAP161, TOGARAM1, ROPN1L, NEK11, WDR17, MYPN, UBR3, CCDC146, RIC1, HERC1, C8orf34, H3C6, GLRX5, TXLNB, DMD, EFHC2, HYDIN, PPP1R3A,
GABRG1, DAW1, ARHGAP10, PFDN5, UNC45B, CCDC39, CDK13, DENND4C, DCAF6, VWA3A, SYNE1, FAM81B, SMPX, CATSPERD, NIPSNAP2, PIH1D2, XPO4, AK1, C8orf76, MYOM1, C7orf57, PIK3C3, WDFY3, MAPK15, AGR3,
MATN2, SDHAF4, MACF1, ABCA13, CTNNA3, ZZEF1, CABCOCO1, LRRIQ1, DNAH10, H4C4, MYOM2, FYCO1, ZMYND12, PDLIM5, SLC39A12, PHPT1, DNAH11, SPAG17, POLI, DPP8, RNF13, DNAH7, EYA4, FSIP1, IQCH,
PICALM, DNAH9, ODAD2, SPAG16, KLHL41, DNAH6, B3GLCT, TBCEL, SLC47A2, AKAP14, DNAI4, DEUP1, BLOC1S1, DMXL1, VPS13C, RSPH10B, TNKS2, EXOC6B, WDR38, RP11-778J16.2, HOATZ, SLMAP, MBNL1, ARHGEF12, SPAG1,
ACTN2, MLF1, CFAP300, ITM2B, TEX26, RARS1, RHBDD1, MUSK, TEX9, MYBPC1, WDR49, SSH2, CARF, NECTIN3, HEATR5A, OBSCN, AL109923.1, TCP11L2, RGS22, MED13L, MDH1B, H4C6, ADGB, CFAP61, FAM229B,
CA3, FMN2, CSPP1, DRC2, ZFY, PEBP4, CFAP95, TMEM126B, C11orf97, CH17-472G23.4, SPAG6, VPS13D, DYNC2H1, SPA17, PGM5, CFAP299, FAM8A1, FNDC3B, RSPH10B2, AXDND1, PDLIM3, SPMIP6, TMEM232, NPHP1, DNAI3,
LRRC17, PPP1R42, TCTN2, SVIL, SMYD1, DPYD, FBXL13, HSPB8, CCDC30, BBS9, NRAP, TMEM67, SPAG8, NEB, CFAP144, MYO9A, USP34, DNAAF11, TNNC1, MORC3, CFAP54, TTC6, CIMAP3, SH3GLB1, DNAH12,
VAMP5, PREX2, CFAP52, KIF5B, LRRC43, ZNF106, CDR1, TUBA4B, STOML3, SNX25, AP000769.1, DTNA, DCDC1, PCNX1, AC026348.1, ATP11B, HTT, ERBIN, IQGAP1, ZBBX, LRRC30, MLIP, MAP3K19, FBXO40, CCZ1B,
CMYA5, LNPEP, SCAF8, KLHL24, H2AC8, DNAAF6, ANKRD12, DYDC2, TTN, H4C5, AC013461.1, TRDN, USP24, SETD3, BIRC6, ECM2, CFAP157, DYNLT5, H4C11, VWA8, SOS2, LAMA2, PTPRQ, AC096949.1, PRDM5,
CIMIP2B, TRIP12, UTRN, LMOD2, CFAP43, ARMC3, DRC1, NR1D2, KIF13A, RAMP3, INMT-MINDY4, AGBL2, STK32C, KDM4C, CFAP70, CFAP96, DYRK1A, CEP126, DNAI7, KIF27, CAPS, SLK, PTPRM, FOCAD, SNRK,
CFAP206, LRRC23, ATP2A2, FCHO2, AHNAK, MORN5, TMEM106C, MAN2A1, PDE4DIP, SETX, VPS13A, RP11-766F14.2, TTLL9, CCDC180, CLIP4, FNDC7, LRBA, SPEF2, SLC9C2, SLC45A4, BLTP1, SYNPO2, NIBAN1, PALMD

Set: HIPK3 human kinase ARCHS4 coexpression
